Organism: Escherichia coli K-12
Source: Gene Ontology annotations
Aspect: molecular function
Evidence codes: IBA biological aspect of ancestor; IDA direct assay; IEA electronic annotation

Genes annotated directly (1):
- gltS: enables, IDA PMID:336628; IEA; IBA

GO term: glutamate:sodium symporter activity
Enables the transfer of a solute or solutes from one side of a membrane to the other according to the reaction: glutamate(out) + Na+(out) = glutamate(in) + Na+(in).
Identifier: GO:0015501
Synonyms: sodium/excitatory glutamate symporter activity
Parent terms: is a amino acid:sodium symporter activity; is a sodium:dicarboxylate symporter activity
